Relations of Homo sapiens AQP6 in MSigDB transcription factor motif sets, through Pathway Commons

AQP6 has its expression controlled by ATP12A; TFCP2.